Organism: Mus musculus
Source: Gene Ontology annotations
Aspect: biological process
Evidence codes: IMP mutant phenotype; ISS sequence or structural similarity

Genes annotated directly (3):
- Apela (apelin receptor early endogenous ligand): involved in, ISS
- Epb41l5 (erythrocyte membrane protein band 4.1 like 5): acts upstream of or within, IMP PMID:18794329
- T (brachyury, T-box transcription factor T): acts upstream of or within, IMP (occurs in embryo) PMID:7720590

GO term: mesoderm migration involved in gastrulation
The migration of mesodermal cells during gastrulation to help establish the multilayered body plan of the organism.
Identifier: GO:0007509
Parent terms: is a mesodermal cell migration; is a cell migration involved in gastrulation; is a tissue migration; part of mesoderm formation
